Compound: GATIFLOXACIN ANHYDROUS
Species: Homo sapiens
Database: DGIdb

Targets (7):
- VDR (vitamin D receptor): DTC
- CLK2 (CDC like kinase 2): DTC
- CCL18 (C-C motif chemokine ligand 18): inhibitor; ChEMBL
- TDP1 (tyrosyl-DNA phosphodiesterase 1): DTC
- PRKD3 (protein kinase D3): DTC
- HSD17B10 (hydroxysteroid 17-beta dehydrogenase 10): DTC
- CLK4 (CDC like kinase 4): DTC
